Compound: ENDOSULFAN
Species: Homo sapiens
Database: DGIdb

Targets (5):
- AR (androgen receptor): DTC
- CXCL8 (C-X-C motif chemokine ligand 8): DTC
- ESR1 (estrogen receptor 1): DTC
- NFE2L2 (NFE2 like bZIP transcription factor 2): DTC
- RORC (RAR related orphan receptor C): DTC
